Organism: Macaca mulatta
Source: Gene Ontology annotations
Aspect: biological process
Evidence codes: IBA biological aspect of ancestor; IEA electronic annotation; ISS sequence or structural similarity

Genes annotated directly (4):
- CCL3 (chemokine (C-C motif) ligand 3): involved in, ISS
- GPR137 (G protein-coupled receptor 137): involved in, IBA
- GPR137B (G protein-coupled receptor 137B): involved in, IBA
- TMEM178A (transmembrane protein 178A): involved in, IBA; IEA

Genes annotated directly: involved in, IEA (7):
FBN1 GPR55 LRRC17 MAFB STAC2 TCTA TNFAIP6

Further genes annotated to more specific terms (2):
- FBXW7 (F-box and WD repeat domain containing 7)
- LILRB1 (leukocyte immunoglobulin like receptor B1)

GO term: negative regulation of osteoclast differentiation
Any process that stops, prevents, or reduces the frequency, rate or extent of osteoclast differentiation.
Identifier: GO:0045671
Synonyms: down regulation of osteoclast differentiation; down-regulation of osteoclast differentiation; downregulation of osteoclast differentiation
Parent terms: is a negative regulation of myeloid leukocyte differentiation; is a regulation of osteoclast differentiation
Regulates: negatively regulates osteoclast differentiation
Child terms with annotated genes: negative regulation of osteoclast development (3)
